microRNA set: ALPPL2
Species: Homo sapiens
Database: miEAA, miRTarBase mature

microRNAs (1):
- hsa-miR-145-5p
